Relations of Homo sapiens GOLM1 in curated interaction databases, through Pathway Commons

GOLM1 interacts with ABI3 (IntAct/BioGRID) [PMID 32296183]; ACKR2 (BioGRID) [PMID 33961781]; AIG1 (IntAct/BioGRID) [PMID 32296183]; ALG6 (BioGRID) [PMID 33961781]; ANKRD46 (IntAct/BioGRID) [PMID 32296183]; AP2A1 (IntAct) [PMID 27569582]; AP3S1 (IntAct) [PMID 27569582]; AQP9 (BioGRID) [PMID 33961781]; ARFGAP2 (IntAct) [PMID 27569582]; ASGR1 (BioGRID) [PMID 33961781]; ASPH (IntAct/BioGRID) [PMID 32296183]; ATP2A1 (BioGRID) [PMID 33961781]; ATP2B2 (IntAct/BioGRID) [PMID 28514442, 33961781]; B3GNT4 (IntAct/HPRD) [PMID 16169070]; BCL2L1 (IntAct/BioGRID) [PMID 32296183]; C16orf92 (BioGRID) [PMID 33961781]; C1QL4 (IntAct/BioGRID) [PMID 32296183]; C1orf174 (IntAct/BioGRID/HPRD) [PMID 16169070]; CAV3 (IntAct) [PMID 27569582]; CBL (IntAct) [PMID 27569582]; CDIPT (IntAct/BioGRID) [PMID 32296183]; CFTR (IntAct) [PMID 26618866]; CHRNA1 (BioGRID) [PMID 33961781]; CHRNA4 (BioGRID) [PMID 33961781]; CHRNA9 (IntAct/BioGRID) [PMID 26186194, 28514442, 33961781].
GOLM1 interacts with CHRNB2 (BioGRID) [PMID 33961781]; CIAO1 (IntAct/HPRD) [PMID 16169070]; CLDN3 (IntAct) [PMID 27569582]; CLDN4 (IntAct/BioGRID) [PMID 32296183]; CLDND2 (IntAct/BioGRID) [PMID 32296183]; CLEC10A (BioGRID) [PMID 33961781]; CLEC12B (BioGRID) [PMID 33961781]; CLK1 (IntAct/HPRD) [PMID 16169070]; CNPY3 (IntAct/BioGRID) [PMID 32296183]; CSTL1 (BioGRID) [PMID 33961781]; CTLA4 (BioGRID) [PMID 33961781]; DCK (IntAct/BioGRID/HPRD) [PMID 16169070]; DCTN2 (IntAct/BioGRID/HPRD) [PMID 16169070]; DESI1 (IntAct/BioGRID) [PMID 32296183]; DEXI (IntAct/HPRD) [PMID 16169070]; DYM (IntAct) [PMID 21280149]; EFTUD2 (HPRD) [PMID 16169070]; EGFR (IntAct) [PMID 27569582]; EHD4 (IntAct) [PMID 27569582]; EIF2B2 (IntAct/BioGRID) [PMID 28514442, 33961781]; EIF2B3 (IntAct/HPRD) [PMID 16169070]; EIF3J (IntAct/BioGRID/HPRD) [PMID 16169070]; ELAC2 (IntAct/HPRD) [PMID 16169070]; ERBB4 (IntAct) [PMID 27569582]; EXTL3 (BioGRID) [PMID 33961781].
GOLM1 interacts with FAM20C (IntAct) [PMID 22582013]; FGD4 (IntAct) [PMID 27569582]; FGL1 (IntAct/BioGRID) [PMID 26186194, 28514442, 33961781]; FLOT1 (IntAct/HPRD) [PMID 16169070]; FOS (IntAct) [PMID 20195357]; FTH1 (IntAct/BioGRID/HPRD) [PMID 16169070]; FUT9 (IntAct/BioGRID) [PMID 32296183]; GALNT15 (IntAct/BioGRID) [PMID 32296183]; GAST (IntAct/BioGRID) [PMID 32296183]; GDI1 (IntAct) [PMID 27569582]; GEMIN7 (IntAct/BioGRID/HPRD) [PMID 16169070]; GET3 (IntAct/BioGRID) [PMID 32296183]; GLB1 (IntAct/BioGRID) [PMID 32296183]; GNG8 (BioGRID) [PMID 33961781]; GOSR2 (IntAct) [PMID 27569582]; GPR182 (BioGRID) [PMID 33961781]; GRAMD2B (IntAct/BioGRID) [PMID 26186194, 28514442, 33961781]; GRIK5 (IntAct/HPRD) [PMID 16169070]; GUCA2A (IntAct/BioGRID) [PMID 32296183]; HEATR3 (BioGRID) [PMID 33961781]; HGFAC (IntAct/BioGRID) [PMID 32296183]; HLA-DRA (BioGRID) [PMID 33961781]; HMGB1 (IntAct/BioGRID) [PMID 31694235]; HSD17B13 (IntAct/BioGRID) [PMID 32296183]; IGFBP5 (IntAct/BioGRID) [PMID 32296183].
GOLM1 interacts with IL31 (BioGRID) [PMID 33961781]; INSIG2 (IntAct/BioGRID) [PMID 32296183]; IQGAP2 (IntAct) [PMID 27569582]; JAGN1 (IntAct/BioGRID) [PMID 32296183]; KCNA10 (IntAct/BioGRID) [PMID 28514442, 33961781]; KCNA2 (BioGRID) [PMID 33961781]; KCNA4 (BioGRID) [PMID 33961781]; KCNA5 (IntAct/BioGRID) [PMID 28514442, 33961781]; KCNA6 (IntAct/BioGRID) [PMID 26186194, 28514442, 33961781]; KCNE3 (IntAct/BioGRID) [PMID 21900206]; KCNQ2 (IntAct/BioGRID) [PMID 26186194, 28514442, 33961781]; LACRT (BioGRID) [PMID 33961781]; LAT (IntAct/BioGRID) [PMID 32296183]; LCN1 (BioGRID) [PMID 33961781]; LMBR1L (BioGRID) [PMID 31073040]; LSM12 (IntAct/HPRD) [PMID 16169070]; MBOAT7 (BioGRID) [PMID 33961781]; MED22 (IntAct/BioGRID/HPRD) [PMID 16169070]; MIP (IntAct/BioGRID) [PMID 32296183]; MMGT1 (IntAct/BioGRID) [PMID 26496610]; MTERF1 (IntAct) [PMID 20195357]; NDUFV2 (IntAct/BioGRID) [PMID 32296183]; NEU1 (IntAct/BioGRID) [PMID 32296183]; NINJ1 (IntAct/BioGRID) [PMID 32296183]; NIPSNAP3A (IntAct/HPRD) [PMID 16169070].
GOLM1 interacts with NOTCH2 (IntAct) [PMID 27569582]; NRSN1 (BioGRID) [PMID 33961781]; NRSN2 (IntAct/HPRD) [PMID 16169070]; OCRL (IntAct) [PMID 25107275]; PABPC1 (IntAct) [PMID 26496610]; PGRMC1 (IntAct/BioGRID) [PMID 32296183]; PIGF (BioGRID) [PMID 33961781]; RAB11A (IntAct) [PMID 27569582]; RAB19 (IntAct) [PMID 27569582]; RAB26 (IntAct) [PMID 27569582]; RAB3D (IntAct) [PMID 27569582]; RABEP2 (BioGRID) [PMID 33961781]; RABGEF1 (IntAct) [PMID 27569582]; RACK1 (IntAct/BioGRID/HPRD) [PMID 16169070]; RIPPLY2 (IntAct/BioGRID) [PMID 32296183]; RNF5 (BioGRID) [PMID 33961781]; RPA2 (IntAct/BioGRID/HPRD) [PMID 16169070]; RPL13A (IntAct/BioGRID/HPRD) [PMID 16169070]; RTP2 (IntAct) [PMID 27569582]; S100A2 (BioGRID) [PMID 33961781]; SAAL1 (BioGRID) [PMID 33961781]; SCAP (BioGRID) [PMID 29097707]; SCN4A (BioGRID) [PMID 33961781]; SEC62 (BioGRID) [PMID 33961781]; SERINC2 (BioGRID) [PMID 33961781].
GOLM1 interacts with SFTPC (IntAct/BioGRID) [PMID 32296183]; SIDT2 (BioGRID) [PMID 33961781]; SIPA1L3 (BioGRID) [PMID 33961781]; SLC13A5 (IntAct/BioGRID) [PMID 32296183]; SLC30A3 (IntAct/BioGRID) [PMID 32296183]; SLC35B2 (IntAct/BioGRID) [PMID 32296183]; SLC39A12 (IntAct/BioGRID) [PMID 28514442, 33961781]; SLC39A4 (IntAct/BioGRID) [PMID 26186194, 28514442, 33961781]; SLC39A9 (IntAct/BioGRID) [PMID 28514442, 33961781]; SLC40A1 (IntAct/HPRD) [PMID 16169070]; SLC5A4 (IntAct/BioGRID) [PMID 32296183]; SLC7A1 (IntAct/BioGRID) [PMID 28514442, 33961781]; SLC7A14 (BioGRID) [PMID 33961781]; SLCO3A1 (IntAct/BioGRID) [PMID 32296183]; SNX6 (IntAct) [PMID 27569582]; SREBF1 (BioGRID) [PMID 29097707]; ST6GAL2 (IntAct/BioGRID) [PMID 32296183]; ST8SIA2 (BioGRID) [PMID 33961781]; STRIT1 (IntAct) [PMID 32296183]; SYT1 (IntAct/BioGRID/HPRD) [PMID 16169070]; TF (IntAct/BioGRID) [PMID 32296183]; TGOLN2 (BioGRID) [PMID 35696571]; THSD7A (IntAct/BioGRID) [PMID 32296183]; TMEM109 (IntAct/BioGRID) [PMID 32296183]; TMEM140 (IntAct/BioGRID) [PMID 32296183].
GOLM1 interacts with TMEM147 (IntAct/BioGRID) [PMID 32296183]; TMEM176A (IntAct/BioGRID) [PMID 32296183]; TMEM192 (BioGRID) [PMID 33545068]; TMEM59 (BioGRID) [PMID 33961781]; TMEM86B (IntAct/BioGRID) [PMID 32296183]; TMEM98 (IntAct/BioGRID) [PMID 32296183]; TMPO (IntAct/BioGRID) [PMID 32296183]; TMUB1 (IntAct/BioGRID) [PMID 32296183]; TMUB2 (IntAct/BioGRID) [PMID 32296183]; TRAPPC3L (IntAct) [PMID 27569582]; TRAPPC6B (IntAct) [PMID 27569582]; TRIM25 (BioGRID) [PMID 29117863]; TRIM67 (BioGRID) [PMID 36215168]; TSG101 (IntAct/BioGRID) [PMID 32296183]; TSPAN15 (BioGRID) [PMID 33961781]; TTYH1 (BioGRID) [PMID 33961781]; ULK1 (IntAct/BioGRID) [PMID 32707033]; UST (BioGRID) [PMID 33961781]; VIRMA (BioGRID) [PMID 29507755]; VPS29 (IntAct) [PMID 27569582]; VSTM1 (IntAct/BioGRID) [PMID 32296183]; WDFY1 (IntAct) [PMID 27569582]; ZFAND3 (IntAct/HPRD) [PMID 16169070].